Organism: Xenopus tropicalis
Source: Gene Ontology annotations
Aspect: biological process
Evidence codes: IBA biological aspect of ancestor; IEA electronic annotation

Genes annotated directly (1):
- zbp1 (Z-DNA binding protein 1): acts upstream of or within, IEA | involved in, IBA

GO term: positive regulation of type I interferon-mediated signaling pathway
Any process that increases the rate, frequency or extent of a type I interferon-mediated signaling pathway.
Identifier: GO:0060340
Synonyms: positive regulation of type I interferon-mediated signalling pathway
Parent terms: is a positive regulation of cytokine-mediated signaling pathway; is a positive regulation of innate immune response; is a regulation of type I interferon-mediated signaling pathway
Regulates: positively regulates type I interferon-mediated signaling pathway
